Organism: Homo sapiens
Source: miEAA, GO Annotations indirect mature

microRNAs (111):
hsa-miR-106a-5p hsa-miR-106b-5p hsa-miR-10a-5p hsa-miR-10b-5p hsa-miR-1227-3p hsa-miR-1234-3p hsa-miR-1273h-5p hsa-miR-1285-3p hsa-miR-1302 hsa-miR-1303 hsa-miR-149-3p hsa-miR-150-5p hsa-miR-17-5p hsa-miR-1827 hsa-miR-186-3p hsa-miR-1910-3p hsa-miR-193b-5p hsa-miR-20a-5p hsa-miR-20b-5p hsa-miR-2467-3p hsa-miR-302a-3p hsa-miR-302b-3p hsa-miR-302c-3p hsa-miR-302d-3p hsa-miR-302e
hsa-miR-30a-5p hsa-miR-30b-3p hsa-miR-3122 hsa-miR-3187-5p hsa-miR-3192-5p hsa-miR-3612 hsa-miR-3620-3p hsa-miR-3689a-3p hsa-miR-3689b-3p hsa-miR-3689c hsa-miR-372-3p hsa-miR-373-3p hsa-miR-377-5p hsa-miR-378j hsa-miR-383-3p hsa-miR-3913-5p hsa-miR-3937 hsa-miR-4252 hsa-miR-4257 hsa-miR-4298 hsa-miR-4424 hsa-miR-4426 hsa-miR-450a-1-3p hsa-miR-4527 hsa-miR-4537
hsa-miR-455-3p hsa-miR-4647 hsa-miR-4662a-5p hsa-miR-4662b hsa-miR-4707-3p hsa-miR-4728-5p hsa-miR-4782-5p hsa-miR-4793-3p hsa-miR-483-5p hsa-miR-490-3p hsa-miR-508-5p hsa-miR-512-3p hsa-miR-5186 hsa-miR-5189-5p hsa-miR-519d-3p hsa-miR-520a-3p hsa-miR-520b-3p hsa-miR-520c-3p hsa-miR-520d-3p hsa-miR-520e-3p hsa-miR-520g-3p hsa-miR-520h hsa-miR-526b-3p hsa-miR-550b-2-5p hsa-miR-5706
hsa-miR-6086 hsa-miR-612 hsa-miR-6499-3p hsa-miR-650 hsa-miR-6503-5p hsa-miR-6511a-5p hsa-miR-6512-3p hsa-miR-6513-5p hsa-miR-6516-5p hsa-miR-661 hsa-miR-6720-5p hsa-miR-6753-3p hsa-miR-6778-3p hsa-miR-6779-5p hsa-miR-6780a-5p hsa-miR-6785-5p hsa-miR-6786-3p hsa-miR-6799-5p hsa-miR-6802-3p hsa-miR-6832-5p hsa-miR-6839-5p hsa-miR-6849-3p hsa-miR-6860 hsa-miR-6865-3p hsa-miR-6883-5p
hsa-miR-7106-5p hsa-miR-7107-3p hsa-miR-7107-5p hsa-miR-766-3p hsa-miR-7703 hsa-miR-7851-3p hsa-miR-7977 hsa-miR-887-5p hsa-miR-92b-5p hsa-miR-93-5p hsa-miR-939-3p

microRNA set: fumarylpyruvate hydrolase activity (GO:0034545)
